GO term: pyrimidine nucleotide transmembrane transporter activity
Species: Caenorhabditis elegans
Database: Gene Ontology annotations
Description: Enables the transfer of a pyrimidine nucleotide, any compound consisting of a pyrimidine nucleoside esterified with (ortho)phosphate, from one side of a membrane to the other.
Identifier: GO:0015218
Parent terms: is a nucleotide transmembrane transporter activity
Aspect: molecular function
Evidence codes: IBA biological aspect of ancestor; IEA electronic annotation

Genes annotated directly (1):
- T09F3.2 (uncharacterized protein): enables, IEA; IBA
